PD233230
Homo sapiens, Probes & Drugs

Targets (9):
- FTL (ferritin light chain): biochemical pActivity 5.15
- HTT (huntingtin): biochemical pActivity 4.8
- KDM4E (lysine demethylase 4E): biochemical pActivity 4.4
- KMT2A (lysine methyltransferase 2A): biochemical pActivity 4.68
- LMNA (lamin A/C): biochemical pActivity 4.75
- MAPK1 (mitogen-activated protein kinase 1): biochemical pActivity 4.4
- MAPT (microtubule associated protein tau): biochemical pActivity 4.95
- MEN1 (menin 1): biochemical pActivity 4.68
- RORC (RAR related orphan receptor C): biochemical pActivity 5.25
